# Heart Failure

Organism: Homo sapiens
Source: Harmonizome dataset dbGAP Gene-Trait Associations
Set type: trait
Association: gene-trait associations curated from genetic association studies
Measurement: genetic association by data aggregation from genome-wide association and other genetic association studies

Genes (187):
CDH15, DRC4, EGFLAM, GNA15, TUBGCP3, RANBP17, GABRP, TRIM33, CPM, MC1R, TRA, CNGB3, CNOT2, SFSWAP, ST8SIA2, GPR137C, CPNE7, DBN1, SULF2, CCNJL, KRT74, MALRD1, GPR39, CDKAL1, FOXN3,
IGF2BP2, SCIN, BMP6, ARNT2, VSTM1, TENM2, TTC6, SERPINA13P, FARS2, PTPRD, SYNJ2, BMAL1, MTUS2, HIBADH, CDH2, FOCAD, CD3E, CAMTA1, RELCH, CD74, KCNU1, LAMC3, STXBP5, UPB1, MECOM,
NCOA7, GPATCH2, CNTN5, ADCY9, CELF2, DOCK2, IGL, KCNQ3, CFAP77, PIGN, C7, ANKRD11, ETAA1, ERLEC1P1, FBXL7, HS3ST4, ATE1, TGFBR3, TNS1, ITPR1, GLI3, CLU, ARVCF, IMMP2L, POU2AF1,
SLC6A19, PTHLH, GRIN2B, KIRREL3, ARSG, LRRC69, NTM, ANO4, DOCK8, DOCK8-AS1, STRN3, HCFC2, ACO1, ANPEP, E2F3, SERPINE3, BIVM, CASC15, BMPER, NLRP4, SPEN, ATXN1, CFAP61, CRNKL1, NALCN,
MYLKP1, RPS6KA2, GABRB2, LMNTD1, ERICH3, STXBP6, PLCL2, CABIN1, NDUFB10, DOCK9, CHRNA6, KDM4C, ADAM19, NEDD4, CDH13, SMYD3, NIPAL4, USP22, CDK10, SDK1, PPP2R2B, KIAA1217, DLGAP1, TRAPPC11, AK5,
PPP1R9B, HCP5, ADGRE1, LARGE1, STAMBPL1, PRDM7, FGF14, ARHGAP15, ROR1, FHIT, ERCC6L2-AS1, CDC42BPA, MPPED2, SERAC1, RGS5, PLXDC2, NXPH2, CNTNAP2, FRMD6, AHCYL2, PPP4R3A, LIFR, ERC2, LYST, RHBDL1,
DCLK2, SIPA1L3, SGCD, RASGEF1C, AKAP7, TRAPPC9, OSM, MOB3B, GRID2, C1QTNF6, GAP43, SRFBP1, NLRP9, STK32A, DCBLD1, NMNAT2, SYCP1, NVL, JADE2, LMTK1, SDF2L1, RCL1, DLG2, PAPPA, SLC35F1,
ANK2, CFAP65, IQSEC3, MYO16, FAM135B, MUC16, TBC1D5, SHC4, APPBP2, VWA3B, CDH10, ARHGEF28
